# nucleocytoplasmic transport (GO:0006913)

Organism: Danio rerio
Source: FishEnrichr library GO Biological Process GeneRIF Predicted zscore
Set type: genes predicted for the term from their co-expression with genes already linked to it

Genes (99):
actl6a, ajuba, akap12b, akt2, alcamb, anln, apela, arf1, aurka, aurkb, cad, cdc25b, cdk1, cdk2, cdt1, cdx4, chd7, cnot8, ctcf, ctnna1, ctnnb2, dbt, ddx27, ddx39ab, ddx46,
dhfr, dld, dpy30, dtl, dvl2, e2f7, efnb2b, eif4ebp3l, elavl1a, esco2, etv4, fbl, fgf3, foxa3, foxi1, fzd7a, gar1, gata6, gpc4, gsc, gspt1l, hcfc1a, hdac1, hells, her1,
hes3, lft1, metap2b, mthfd1b, nanog, ncapd2, ncaph, nog1, nolc1, nom1, nop10, nucleolin, nusap1, panx1a, pard6gb, pcna, pes1, plk1, pou5f3, prim1, prmt6, prpf8, racgap1, rad21a, rarab,
ror2, ruvbl2, ryk, sae1, sall4, selenoh, slc16a1b, smad5, smarca4a, smo, smyd5, snai1a, snu13b, ssrp1a, tdgf1, ttk, uhrf1, unga, utp25, vangl2, wee1, wnt8a, yap1, ybx1
